bowing of the long bones
Homo sapiens, Harmonizome dataset HPO Gene-Disease Associations

A bending or abnormal curvature of a long bone. (Human Phenotype Ontology, HP_0006487)

Link: http://compbio.charite.de/hpoweb/showterm?id=HP:0006487
Set type: phenotype
Association: gene-phenotype associations by mapping disease genes to disease phenotypes
Measurement: association by data aggregation

Genes (160):
ACAN, ALPL, ANO5, ARSB, ATP7A, ATRX, B2M, B3GALT6, B3GAT3, B9D1, B9D2, BAZ1B, BCOR, BCR, BMPR1B, BPNT2, BRAF, C12orf57, CA2, CANT1, CBS, CC2D2A, CCN6, CEP290, CHST3,
CLCN5, CLCN7, CLIP2, COL10A1, COL11A1, COL1A1, COL1A2, COL2A1, COL9A1, COL9A2, COL9A3, COMP, CRKL, CRTAP, CTC1, CTNS, CYP19A1, CYP27B1, CYP2R1, DYM, DYNC2H1, DYNC2I1, EHHADH, EIF2AK3, ELN,
ESCO2, EVC, EVC2, EXT1, EXT2, FAM111A, FAM20C, FBN1, FGFR1, FGFR2, FGFR3, FKBP10, FLNA, FLNB, GALNS, GDF5, GLB1, GNPTG, GTF2I, GTF2IRD1, HBB, HOXA11, HPGD, HSPG2, IDUA,
IFT172, IHH, KIF22, KIF7, KRAS, LBR, LIFR, LIMK1, LMBR1, LRP5, MAN2B1, MAP2K1, MAP2K2, MAPK1, MATN3, MKS1, MMP13, MMP9, MPST, MTAP, NEK8, NF1, NFIX, NKX3-2, NOTCH2,
NPR2, NSD1, OCRL, ORC1, ORC6, P3H1, PAPSS2, PCNT, PCYT1A, PEPD, PHEX, PLOD2, POR, PTH1R, PTPN11, PYCR1, RAB23, RAB33B, RBM8A, RECQL4, RFC2, RMRP, RNU4ATAC, RPGRIP1, RPGRIP1L,
RUNX2, SCARF2, SERPINH1, SETBP1, SH3PXD2B, SHH, SHOX, SKI, SLC26A2, SLC34A3, SLCO2A1, SLCO5A1, SMOC1, SNX10, SOX9, SULF1, TBL2, TBXAS1, TCIRG1, TCTN2, TCTN3, TGFB1, TMEM216, TMEM231, TMEM67,
TNFRSF11B, TNFSF11, TRPS1, TRPV4, VDR, VPS13B, WDPCP, WDR35, WNT7A, ZBTB20
